Organism: Homo sapiens
Source: miEAA, NPInter mature

microRNAs (2):
- hsa-miR-106a-3p
- hsa-miR-149-3p

microRNA set: C11orf95
